# Csf2 (colony stimulating factor 2 (granulocyte-macrophage))

Organism: Mus musculus
Source: TFLink, small-scale evidence

Targets (1):
- Itgb3 (integrin beta 3): inferred by curator [TRRUST]; PMID 11241672, 29087512
